Organism: Homo sapiens
Source: Human Phenotype Ontology gene annotations

Genes with this phenotype in their diseases (1):
- SLC25A20 (solute carrier family 25 member 20): carnitine-acylcarnitine translocase deficiency (OMIM:212138, 6/6)

Phenotype: Reduced circulating 6-pyruvoyltetrahydropterin synthase activity
The activity of 6-pyruvoyltetrahydropterin synthase in the blood circulation is below the lower limit of normal.
Identifier: HP:6000575
Parent terms: is a Abnormal circulating enzyme concentration or activity
